Organism: Macaca mulatta
Source: Gene Ontology annotations
Aspect: molecular function
Evidence codes: IBA biological aspect of ancestor; IEA electronic annotation

Genes annotated directly (2):
- SLC19A1 (solute carrier family 19 member 1): enables, IEA
- STING1 (stimulator of interferon response cGAMP interactor 1): enables, IEA; IBA

GO term: 2',3'-cyclic GMP-AMP binding
Binding to 2',3' cyclic GMP-AMP (cGAMP) nucleotide, a cyclic purine dinucleotide that consists of AMP and GMP units cyclized via 2',5' and 3',5' linkages.
Identifier: GO:0061507
Synonyms: 2',3' cGAMP binding; 2',3' cyclic GAMP binding; 2',3'-cGAMP binding; 2',3'-cyclic GAMP binding; 2',5-3',5'-cyclic GMP-AMP binding; c[G(2',5')pA(3',5')p] binding
Parent terms: is a adenyl ribonucleotide binding; is a guanyl ribonucleotide binding; is a anion binding; is a cyclic GMP-AMP binding
